Curated Gene Ontology annotations of one organism
Evidence codes: ISS sequence or structural similarity

host cell membrane (cellular component, GO:0033644)
- G (Glycoprotein): located in, ISS

virion membrane (cellular component, GO:0055036)
- G: located in, ISS

Organism: Vesicular stomatitis Indiana virus strain Orsay
